Set: cell cycle process
Species: Homo sapiens
Database: Harmonizome dataset GO Biological Process Annotations 2015
Description: The cellular process that ensures successive accurate and complete genome replication and chromosome segregation. (Gene Ontology, GO_0022402)
Link: http://amigo.geneontology.org/amigo/term/GO:0022402
Set type: biological process

Genes (983):
CLOCK, FASTKD4, CHMP2A, TRIOBP, KLHDC3, TCF7L2, SYCE3, CDKN1C, DLG1, SDCCAG8, TSG101, RASA1, RGCC, CDCA2, ZNF503, NUF2, EIF4E, BIRC6, RECQL5, POLE2, MIS12, RCC1, KNL1, TUBB1, SFI1,
PSMB7, RHOU, MEN1, CEP55, PSMB8, MAP10, PPP3CA, NCOR1, RAB11A, DDIAS, GAS7, NUP98, AKAP8, TXNL4A, PSMA8, RAN, CHAMP1, KIF14, SOX2, POLD3, USP37, ACVR1B, ANAPC15, USP16, PSMB4,
CETN3, BRCA2, NOTCH2, ALMS1, SPATA22, PSRC1, MTBP, MYBL2, MFN2, ACVR1, SMC2, KAT14, CENPN, PPP2CA, HAUS4, CTDP1, NABP2, UBE2I, PAFAH1B1, KLHL9, PPP5C, ILK, PRIM1, SUN2, HGF,
NAA50, TUBB4A, MCM8, RPA4, AK1, PLK4, EIF4G2, CEP126, HUS1, BUB1, ANAPC1, TTYH1, DDX4, CYP27B1, NES, DAXX, CKAP5, BABAM1, TENT4A, CSNK1D, UBB, DUSP1, TUBG2, ANAPC5, TPD52L1,
CUL4A, PSME1, CHMP4A, CHMP6, NPAT, RBBP4, AURKB, FEN1, AKAP9, CSNK1A1, CHMP4B, NUP160, PIM2, PSMF1, PSMA7, ORC5, FANCD2, YWHAG, SPDL1, SEPTIN7, ZNF207, PRKCA, WAC, MISP, KIF4A,
ANLN, PSMD5, WNT10B, ARAP1, MAU2, MCM7, MAP3K20, C2CD3, BBS4, KIF22, THBS1, MSH5, PPP1R12B, CCNB2, FZR1, PPP2R2A, CEP135, ECT2, NPM1, PSMD11, PPP2R2D, TXNL4B, E2F4, HELLS, SYCP1,
STAG1, C10orf90, FANCG, EML4, PLAGL1, RPS27L, PTPA, SKP1, NUP153, TUBGCP4, KIF25, HAUS6, RGS14, DBF4, RAD51C, PRKACA, PPP1R15A, BIN3, KLHL22, HSP90AA1, TTN, USP17L2, FBXO31, PRKAA2, ARHGEF11,
DICER1, ORC1, SPIRE1, MIS18BP1, M1AP, REC8, CACUL1, GAS6, MCM4, NUP54, RALA, LIN52, INO80, VPS4A, USH1C, BECN1, DYNC1H1, NSL1, AURKA, CDC45, TGFBR1, ACTR8, PIDD1, MSH4, EPS8,
ING2, NUP188, WNT9A, TUBGCP3, CEP290, PPP1CB, DCLRE1A, TIMELESS, RHOA, RPA1, KATNA1, PRDM9, PSMD7, IER3, PSMD2, MCM5, TOP2A, PINX1, MYH10, SNX33, NEK9, APBB2, CUL2, PPM1G, IQGAP3,
INCENP, PIMREG, NOX5, MAGI2, ORC2, MIS18A, HAUS3, NUP58, POLE, BTG4, ATF2, MDM4, BIRC8, NUP37, KIFC1, BRCA1, NUP50, TADA3, SKIL, TAF2, USP44, E4F1, KMT2E, CEP120, SEPTIN5,
IFNW1, TTC28, HBP1, MLH1, CETN1, HINFP, MLF1, CKS2, KIF18A, RFWD3, KLF11, PBRM1, FAP, NCAPD2, BAG6, SACK1D, SLBP, GIGYF2, PSMB9, ANK3, GTSE1, BOD1L2, CDCA5, KIZ, CAMK2B,
CCNF, CEP63, UIMC1, DYNLT3, CENPC, CEP72, ZPR1, HORMAD2, PLK2, PPAT, TRRAP, MBD4, SYCE1, SPC24, BCAT1, NOLC1, TSC1, E2F6, GAS2L3, CIT, MAPRE2, NAE1, CCP110, NSMCE2, SIRT7,
AAAS, HDAC8, CGRRF1, HEPACAM, INTS7, BRINP2, SPICE1, PSMA2, EZH2, POLA1, NFATC1, OVOL1, KIF18B, USP28, PRCC, NUP85, SPO11, TUBG1, H2AX, CHMP2B, PSMC3, SYCP3, PRKAG3, RAD50, CD2AP,
NLRC4, VCPIP1, NEK11, KIF4B, ARL8A, RAD51, SMAD3, SPRY2, DSCC1, CCND1, SESN1, NDC80, MAPRE1, POLD1, RPS27A, CCNK, CCNH, CDK14, SEPTIN2, SYCE1L, NUP205, BRCC3, RRS1, KIF20A, DNA2,
LIN37, TPX2, RANBP2, MITD1, APC, GFI1, PNPT1, PPP1R9B, YWHAE, SOX4, PTPN11, SART1, PSMC4, IRF6, NEDD1, NDE1, KIF15, TYMS, ACTR2, GPR132, PCNT, RASSF1, PSMD3, CEP57, APEX1,
AJUBA, PRKAB1, CSNK2A1, SPAG5, SSNA1, MCM2, DCLRE1B, MAEL, POLD2, NEK3, POM121, GAS1, ERN1, NUP62, FBXL15, ARL3, BRSK1, NUP214, AURKC, CLIP1, ORC3, SNX9, RAD9A, FBXO5, RALB,
KDM8, MEI1, TFDP3, CDK3, CHTF18, STRADA, KIF20B, TERF1, RFC3, TUBB4B, CEP78, PKMYT1, TENT4B, RAD21L1, FYRD1, POLD4, JTB, TTC19, ACTR3, GADD45GIP1, CLASP2, DLGAP5, TAOK1, MAP2K6, UBE2S,
ACTR1A, TERB1, MLH3, UHMK1, SMC1B, MCM3, PSMD4, PRIM2, CPEB1, SYCE2, PRPF19, PIK3C3, RAD17, OPTN, PSMB5, EML1, PSMC5, BRSK2, PPP6C, SMC4, SYCP2, TIPIN, NCAPD3, ANAPC11, NCAPG,
NUP35, RHOB, MEIOB, ROCK2, KIF11, IST1, OFD1, NEK1, CHEK2, WEE2, ENSA, RAB35, ITGB1, CDK4, GSK3B, HFM1, CENPW, PSMC2, PSMB1, ABL1, DIAPH2, BIRC2, BUB1B, CEP70, CPAP,
ALKBH4, LATS1, KHDRBS1, HORMAD1, PSMD12, XPC, MAD2L1BP, CENPV, LPIN1, FBXL7, TEX12, PSMC6, PSMB11, ZFHX3, STAMBP, CEP152, FOXN3, EMD, PSMD10, YEATS4, CDK7, HDAC3, NIPBL, FANCM, TUBE1,
PHF8, CCNA2, TACC2, ERN2, E2F1, ANAPC16, CGREF1, KIF13A, CHFR, CDKN2C, PPM1A, KIF2B, ZW10, BCL2L1, GAS2L1, DYNC1I2, HAUS5, UBA52, UBE2L3, DDIT3, RPA2, BUB3, LIN9, CDC27, WASL,
UBE2C, CHD3, PRKAR2B, CHMP1B, BLM, NDC1, CSNK2A2, CLTCL1, PBK, ING4, INHBA, PSME3, PSMB2, CDK6, CUL3, TAOK3, IL12B, KAT2B, PSMD14, BACH1, CDT1, SON, BABAM2, FOXO4, CDKN1A,
PLK1, ATRIP, COP1, CDC25A, ATR, MNAT1, SPDYA, TEX14, MSH3, PA2G4, STIL, MCPH1, CHMP5, USP33, RFC2, ZC3HC1, RPRM, PSMG2, PRC1, TEX15, CEP164, DCTN1, RPA3, STAG3, REEP4,
RCC2, SKP2, CDC5L, ATM, SYDE1, KLLN, SKA1, HASPIN, ZFYVE26, CCNB1, STK11, NUP93, UBR2, RPS3, KLHL21, TAOK2, PDS5B, CETN2, CDKN2D, PCM1, ANAPC7, RFC1, TPR, CENPA, LMLN,
RNF8, CUL5, SGO2, DYNLT1, NEK7, MELK, STMN1, PSMB3, CCNG1, SEPTIN6, TGFB1, CHMP7, RAD54B, SMARCAD1, FGF10, EP300, MPLKIP, CKS1B, CEP41, KIF3B, PRKAB2, RBBP8, MCM6, GML, PSMD6,
PEA15, HAUS7, DSN1, CUL1, CEP43, UBC, TP73, CDC16, MCM10, TRIP13, ORC6, MAP9, DNM2, PTTG1, WEE1, RNF212, DAPK3, HAUS2, FSD1, SETMAR, TP63, TACC3, IL12A, FIGN, SETDB2,
MYH9, PAX6, INTS13, FOXM1, MAPKAPK2, CNTRL, TRIAP1, DST, SLC2A8, NUP107, APBB1, RAB11FIP4, CHMP4C, PHF13, MAP2K1, PSMA1, PSME2, ECRG4, NKX3-1, UBE2D1, DHCR24, PSMA5, BANF1, XIAP, MSH6,
DIS3L2, MASTL, WDR6, GTPBP8, LIG1, FBXW5, DYNLL1, PSMA4, SPAST, PML, RFC5, RAB11FIP3, PRKAG2, NEK4, FBXW11, USP8, SKA3, PSMA3, MEI4, CDK11B, FMN2, RAD51B, CLSPN, EYA1, HAUS1,
RFC4, CDC20, GAS2L2, KNSTRN, TIPRL, CDC26, CAMK2A, P3H4, RAD51D, ERCC4, DMC1, SEH1L, NCAPH, PPP2R1A, PTEN, FBXO6, TEX11, CRADD, CDC25C, CNEP1R1, ARHGEF10, KIF23, CAMK2G, BOD1, NUP155,
PLK3, NEDD9, PSMB6, ANAPC13, KIF2C, PHGDH, RAE1, INSC, TP53, KLHL42, CEP76, GPSM2, MUC1, SKA2, NUSAP1, CDKN2B, ESPL1, RPS6, TUBGCP6, TICRR, NSUN2, CDCA8, TGFB2, PTPRC, LZTS2,
BIRC3, MAD2L1, MAP4, CTDNEP1, MACF1, USP9X, NUMA1, CENPE, BRDT, SMC3, MAPK12, VRK1, PLK5, PSMD1, MAD1L1, SIRT2, CASP2, NUP133, CFL1, CDK5RAP3, WAPL, PSMD9, CHD4, DYNC1LI1, PSMB10,
CNTROB, HSPA2, CLASP1, ERCC6L, NUP210, CAB39L, SUGT1, NCAPG2, HRAS, ZWINT, ID4, HTT, CDC25B, PRKAA1, NINL, ROPN1B, ORC4, TUBB, TP53INP1, VASH1, TOP2B, SMC1A, CXCL8, NUDC, CENPF,
NEK6, HEPACAM2, ANAPC10, ARHGEF2, GEM, DTL, UBE2B, CRLF3, ID2, PDCD6IP, CCNY, GSPT1, CCNB1IP1, CHMP1A, BORA, NAIP, BRINP1, SLC39A5, CDKN2A, PSMD13, FLNA, NUP43, PLCB1, PRNP, PSME4,
CCDC87, MAPRE3, PKD2, SPIRE2, HUS1B, CDC14B, CDCA3, CAPN3, CDC7, STARD9, RUVBL1, MCMBP, PRKCB, KATNB1, DMRTC2, FBXW7, NTMT1, RHNO1, NDEL1, RAD21, TSC2, CALR, RACGAP1, CUL7, SYF2,
MDM2, ARPP19, CCNA1, AUNIP, MOS, STAG2, LIN54, CDC34, STRADB, MAPK14, TUBB3, INHA, CDK5RAP2, ANAPC4, HAUS8, CCNG2, DHFR, LMNA, RHOC, TUBGCP5, KIF2A, MYC, CCNE1, ODF2, PPM1D,
CDC23, CHEK1, ZNF830, NABP1, RAB6C, ASPM, DCTN2, TUBA4A, PSMD8, RAB8A, MSH2, ZWILCH, INTS3, CLTC, LATS2, MRE11, STRA13, POGZ, SGSM3, BIRC5, TRIM71, PRKAG1, BRIP1, ANAPC2, SOX11,
ABRAXAS1, GAS2, AHCTF1, NUP88, PRKDC, ZNRD2, CEP250, POLA2, RRM2, HMGA2, PPP1R12A, TFDP1, OIP5, SPC25, DDX11, MAD2L2, CDKN3, CDK11A, SGO1, NEK2, BRD4, CEP131, TUBA1A, NBN, NUP42,
RPTOR, MDC1, DCTN3, SPTBN1, BRINP3, SMC5, PDS5A, CDC6, IRF1, PCNA, SMARCB1, TTK, DCTN6, BTRC, KLHL13, TNKS, JMY, MYB, STRA8, E2F7, SBDS, SPRY1, KNTC1, REEP3, CDK1,
PSMA6, SASS6, UBE2E1, EIF4EBP1, CDC123, PKD1, LRRCC1, DAZL, TUBGCP2, VPS4B, RB1, BARD1, RAD9B, CCNE2, CECR2, ABCB1, SNX18, RAD1, CKAP2, BIRC7, ESCO1, CENPT, RPS6KB1, IFNG, RHEB,
CDKN1B, KMT5A, GADD45A, CAB39, ANKLE2, PSMC1, ITGB3BP, CDK2
